Organism: Mus musculus
Source: Gene Ontology annotations
Aspect: cellular component
Evidence codes: IDA direct assay; IEP expression pattern; IMP mutant phenotype; ISO sequence orthology

Genes annotated directly (4):
- Tnc (tenascin C): is active in, ISO
- Mmp9 (matrix metallopeptidase 9): is active in, ISO
- Lama5 (laminin, alpha 5): is active in, IDA (part of glutamatergic synapse; part of hippocampal formation) PMID:29091766; IEP (part of glutamatergic synapse; part of hippocampal formation) PMID:29091766; IMP (part of glutamatergic synapse; part of hippocampal formation) PMID:29091766
- Sparcl1 (SPARC-like 1): is active in, ISO

GO term: extracellular matrix of synaptic cleft
The portion of the extracellular matrix that lies within the synaptic cleft.
Identifier: GO:0098965
Synonyms: ECM of synaptic cleft; synaptic cleft ECM
Parent terms: is a specialized extracellular matrix; part of synapse-associated extracellular matrix
